Organism: Xenopus tropicalis
Source: Gene Ontology annotations
Aspect: biological process
Evidence codes: ISS sequence or structural similarity

Genes annotated directly (1):
- tmem97 (transmembrane protein 97): acts upstream of or within, ISS

GO term: regulation of intracellular cholesterol transport
Any process that modulates the frequency, rate or extent of the directed movement of cholesterol within cells.
Identifier: GO:0032383
Parent terms: is a regulation of cholesterol transport; is a regulation of intracellular sterol transport
Regulates: regulates intracellular cholesterol transport
